Set: m2 part of pararubral nucleus
Species: Mus musculus
Database: Enrichr library Allen Brain Atlas
Set type: genes expressed above or below the brain average in a brain structure
Resource: http://www.brain-map.org/

Up-regulated or higher (301):
Abra Adss1 Agtr2 AKR1C4 Aldh1a1 Aldh1l1 Aldh5a1 Aldoc Alk Amtn Angptl3 Ankrd34b Ano10 Anxa10 Ap2m1 Apeh Apol8 Armcx6 Asb1 Atad2b Atpsckmt Awat2 B3gat3 Bbs4 Bbs5
Bcas1 Bcl2 C12ORF45 C14ORF2 C1ORF233 C1ql2 C2ORF43 C2ORF57 C8ORF76 C9ORF135 C9ORF69 C9orf72 C9ORF9 Cables2 Calr3 Cast Ccdc18 Ccdc51 Ccdc63 Ccdc89 Ccdc93 Cct8 Cd300lg Cd3g Cdc37l1
Cdcp1 Cep43 Cetn1 Chaf1a Chaf1b Chchd1 Chdh Chrnb3 Clptm1l Clrn3 Cmklr2 Cnst Coasy Coq7 Cpa5 Crebl2 Crebzf Crybb2 Cxcl2 CYP2F1 Cyp2s1 Dbx1 Ddc Ddt Ddx47
Depdc7 Dguok Dip2c Dnajc1 Dnpep Dpysl3 Drd2 E2f2 Eaf1 Eif2b5 Eif5a2 Emilin3 Eml2 En1 Endog Ercc6l Esrrb Esrrg Exd1 Exosc4 Fam124b Fam169a Fam184a Fam81b Fbxw10
Fnip2 Foxa1 Foxa2 Frmd8 Fsip2 Fyttd1 Galnt4 Gch1 Gem Glrx5 Gltpd2 Gpr65 Gpr75 Gsdmd Gsdme Gtpbp8 Gucy2c Hcrtr1 Hhatl Hpf1 Iars2 Idh1 Igsf10 Il1b Il1rl1
Il22ra1 Il27ra Insc Invs Iqcj Kank4 Kcnd3 Kcnn1 Kcns3 Kctd9 Kif3a Kifc3 Klhl1 Larp4 Lefty2 Lepr Lgi3 Lipa Liph Lix1 Lmln LOC100506944 Lrrc24 Lrrc27 Lrrc3b
Lrrc61 Lrrc69 Lrrcc1 Lsm5 Mageh1 Mboat1 Micos10 Mif Mkrn2 Mkrn3 Mob3a Mos Mrpl19 Mrpl21 Mrpl9 Mtmr2 Mtor Myom2 Naa50 Nanos3 Nckipsd Ndufa1 Ndufab1 Ndufaf2 Nemp1
Nit2 Nkrf Nlrp6 Npas1 Nrarp Nrip2 Nsun4 Ntn1 Ntsr1 Omd Pafah1b3 Pals1 Panx1 Paqr4 Paqr5 Pax5 Pcbd1 Pcdh9 Pdilt Pgghg Phb1 Pigl Pjvk Plcxd3 Pms1
Pnoc Ppara Ppih Prkra Prss36 Prss42 Psmb9 Psmd5 Ptcd2 Ptger2 Pttg1 Rab11a Rbpj Rbpjl Recql5 Reg4 Ret Rida Rigi Rin3 Ripk3 Rnd2 Rpl12 Rpusd4 Rraga
Rragb Rrp12 S100a9 Sec24a Sele Setd4 Sgpp2 Shd Slc10a4 Slc18a2 Slc22a23 Slc23a3 Slc25a15 Slc35a3 Slc35h1 Slc37a2 Slc39a13 Slc4a9 Slc6a3 Slc7a13 Slfnl1 Sncg Sord Spem1 Spn
Spo11 Spsb2 Surf2 Taf5 Tbxas1 Teddm1a Tekt4 Th Thada Tmem154 Tmem208 Tmem53 Tmem80 Tmem81 Tmtc3 Tnfsf14 Tnn Tpcn2 Trim7 Tsen15 Tsfm Ttbk2 Ttc21a Ttc23l Ttf2
Ttn Txnrd1 Txnrd3 Tyms Ube2v2 Ufsp2 Upf2 UQCRHL Usp18 Usp5 Usp8 Vma12 Vps33b Wasf3 Wwp2 Xpnpep2 Yes1 Zcwpw2 Zfp14 ZNF169 ZNF275 ZNF384 ZNF395 ZNF558 ZNF665
ZNF804B

Down-regulated or lower (300):
Hoxb3 Col8a2 Usp46 Slc22a12 Cst5 Hal Capg Muc15 Mzf1 Or2t1 Calhm4 Mafb Actn2 Rnf169 C1ORF53 Tm4sf4 Catsper1 Sstr5 Slc66a1 Lta Ppp1r14d Zfp354a Bik Atp7a B3gnt2
Cryl1 Fbp2 ADH1C Tinagl1 Lrrc30 Itga8 Ctdsp1 Fgf17 ZNF408 Pcdhgb2 Ildr1 Cd177 Etv4 Spag8 Tnrc18 Cenpi Dkk1 C6ORF15 Pla2g2d Rims4 Ccnb2 Fndc3b Zbtb8a Trp53rkb Phex
Kcnu1 Fbn2 Pde7b Tmem185b Slc46a1 Slc4a1 Cd28 Mmp28 Kcnmb1 Frmd6 Trdn Ermap Nalcn Ccdc146 Ly6g5c Hoxd13 Axin2 Slc16a7 Txnip Foxo1 Myh3 Fancb C11ORF85 Strc Sp110
Ttc16 Dusp23 Ccdc86 Yipf7 Kmo Myl12b Polq Sptlc3 Spata1 Crip1 Cldn10 Ddx3y Pcdhga6 Atp10b Cdx2 Skap1 Gzma Cd36 Efhc1 Zfpl1 Rhbg Fignl1 Sp7 Dtx2 Ccdc73
Etaa1 Lsm2 Klhl8 Serpinb9 Atp2c2 Slc68a1 Tmem100 Parp9 Gemin4 Prkcq Exph5 Rnf20 Dpep1 Mstn Mmp2 KIF4A Vegfc Mrgprx2 Mettl22 Srpk3 Foxr1 Fmn1 Gabrg3 C2ORF80 Tceanc
Npr1 Cdca2 Map3k14 Pfkfb4 Pkp3 C19ORF67 Islr2 Or51a7 Adam11 Syce1 Egfl7 Bcl2l11 Serpina10 Glb1l2 Frem2 Hrh1 Csf3 Gpr149 Sycp1 Ca5b Cybrd1 Tpsg1 Gbp5 OR8H1 L3mbtl3
Polr2g Txndc2 Tgfb1i1 Clec4a2 C12ORF73 Dctpp1 C8ORF74 Slc39a8 Cplx4 Cyp20a1 Has1 Gkn2 Stoml3 Nxnl2 Lzic Ctsh Adamts15 Pkd2l2 Gpr146 Higd1c Grin3b Trem1 ZNF184 Sdc4 Catsperg2
Hyal3 Myo1e Heatr6 Pxk Fiz1 Ednrb Mcm6 Nlrp2 Cntln Zic1 Tnfsf15 Crym Cd300lb S100a6 Pus3 Pnrc2 Emcn Tekt3 Jrk Klk12 C1ORF177 Kcnq4 Dynlt5 Piwil4 C4ORF47
Reln Morn5 Shbg Serp1 Alpi Egfr Atad5 Baiap2l2 Tas2r131 Cul7 Mpzl2 Wfdc9 Pard3b Pcdhga4 Tmem52 Pdc Tmem236 Adamts20 Maml3 Necap2 Arhgap28 Hes5 Or9q1 Tom1l1 Irf1
Bicdl2 Calml4 Krt7 Ehd2 F10 Ghrh Cox7a1 Fgf2 Mybpc2 Myoz1 Trim50 Mei4 Abcb4 Nlrp3 Fcgr2b Prkca Ndp Plek Ucma Nadsyn1 C6ORF211 Mthfs Egfl6 P2rx2 Tcp11l2
Klk10 Ccdc14 Alkbh1 Prr23a1 Ly96 Il2rb Ntrk1 C2ORF82 Eif4ebp1 Grap Nras Med6 Hnf4a Pkd1l3 Foxi3 Il18 Or4d5 Col4a3 Magt1 Il18rap Kif11 Slc46a3 Eras Zranb3 Mrc2
Socs6 Drc5 Kcnmb2 Hk3 Pold2 Hlf Dhfr Fbxo6 Sh2d6 Slc7a11 Popdc2 Nr3c1 Apex2 Gpr151 Glod5 Cep57l1 Gna14 Lmo2 Syt10 Nr2f1 Nipal1 Or1d2 Ston1 Antxr2 Mgst1
